hexose metabolic process
Mus musculus, miEAA, miRPathDB GO Biological process mature

microRNAs (8):
mmu-miR-1936, mmu-miR-5110, mmu-miR-151-3p, mmu-miR-463-3p, mmu-miR-697, mmu-miR-378b, mmu-miR-151-5p, mmu-miR-206-3p
